Disease: pituitary adenoma 1
Species: Homo sapiens
Database: Alliance of Genome Resources disease annotations
Description: A pituitary adenoma characterized by different types of familial or sporadic pituitary adenomas that has material basis in heterozygous mutation in AIP on chromosome 11q13.2.
Identifier: DOID:0112009
Synonyms: AIP-RELATED DISORDERS; PITA1; pituitary adenoma 1, multiple types
Parent terms: is a pituitary adenoma
Evidence codes: IAGP association of genotype and phenotype

Associated genes (1):
- AIP (AHR interacting HSP90 co-chaperone): implicated, IAGP
